Organism: Homo sapiens
Source: MSigDB 2026.2.Hs, GO cellular component

Members (11):
DRC1, DRC10, DRC11, DRC2, DRC3, DRC4, DRC5, DRC7, DRC8, DRC9, FBXL13

Set: GOCC_AXONEMAL_NEXIN_LINK
axonemal nexin link
Exact source: GO:0005931
